mmu-miR-3620-5p
Mus musculus, DIANA-TarBase v9

Targets supported by HITS-CLIP (2):
Tnrc6a, Rock1
